Relations of Homo sapiens AGER in curated interaction databases, through Pathway Commons

AGER interacts with APP (IntAct/BioGRID) [PMID 21832049, 32814053]; BDNF (IntAct) [PMID 32814053]; C2orf15 (IntAct) [PMID 32814053]; C3orf52 (IntAct/BioGRID) [PMID 32296183]; CMTM7 (IntAct/BioGRID) [PMID 32296183]; CREB3 (IntAct/BioGRID) [PMID 25910212]; CSTF2 (BioGRID) [PMID 26186194]; DIAPH1 (IntAct) [PMID 18922799]; EGFR (IntAct/DIP) [PMID 16954185]; FBXO10 (IntAct) [PMID 28515150]; FBXW7 (BioGRID) [PMID 32124957]; FGF2 (BioGRID) [PMID 21693575]; FGFR1 (BioGRID) [PMID 21693575]; FPR1 (BioGRID) [PMID 23164356]; FPR2 (BioGRID) [PMID 23164356]; GRB2 (IntAct/BioGRID) [PMID 17474147, 21706016]; HMGB1 (IntAct/BioGRID/HPRD) [PMID 9812979, 24474694, 25495026]; IRAK4 (IntAct) [PMID 21829704]; ITGB1 (IntAct/BioGRID) [PMID 30021884]; KRAS (BioGRID) [PMID 25341034]; MAPKAPK5 (IntAct) [PMID 26758977]; MIER1 (IntAct) [PMID 32814053]; MYD88 (IntAct) [PMID 21829704]; NCK1 (IntAct) [PMID 17474147]; NRP1 (BioGRID) [PMID 26186194].
AGER interacts with PPID (IntAct) [PMID 20188096]; PRKCZ (IntAct) [PMID 21829704]; RHOA (IntAct) [PMID 19944695]; S100A1 (IntAct/HPRD) [PMID 11007787, 17726019]; S100A12 (IntAct/HPRD) [PMID 10399917, 19386136]; S100A4 (IntAct) [PMID 30083275]; S100B (IntAct/BioGRID/HPRD) [PMID 10399917, 17660747, 17726019, 21693575]; S100P (IntAct/BioGRID/HPRD) [PMID 14617629, 16061848]; SEC61B (BioGRID) [PMID 10601334]; TICAM2 (IntAct) [PMID 21829704]; TIRAP (IntAct) [PMID 21829704]; TTR (IntAct/HPRD) [PMID 16716307].